Organism: Homo sapiens
Source: Harmonizome dataset HMDB Metabolites of Enzymes
Set type: metabolite
Association: protein-metabolite associations by manual literature curation
Measurement: association by literature curation

Genes (18):
- GUSB (glucuronidase beta)
- UGT1A1 (UDP glucuronosyltransferase family 1 member A1)
- UGT1A10 (UDP glucuronosyltransferase family 1 member A10)
- UGT1A3 (UDP glucuronosyltransferase family 1 member A3)
- UGT1A4 (UDP glucuronosyltransferase family 1 member A4)
- UGT1A5 (UDP glucuronosyltransferase family 1 member A5)
- UGT1A6 (UDP glucuronosyltransferase family 1 member A6)
- UGT1A7 (UDP glucuronosyltransferase family 1 member A7)
- UGT1A8 (UDP glucuronosyltransferase family 1 member A8)
- UGT1A9 (UDP glucuronosyltransferase family 1 member A9)
- UGT2A1 (UDP glucuronosyltransferase family 2 member A1 complex locus)
- UGT2A3 (UDP glucuronosyltransferase family 2 member A3)
- UGT2B11 (UDP glucuronosyltransferase family 2 member B11)
- UGT2B15 (UDP glucuronosyltransferase family 2 member B15)
- UGT2B17 (UDP glucuronosyltransferase family 2 member B17)
- UGT2B28 (UDP glucuronosyltransferase family 2 member B28)
- UGT2B4 (UDP glucuronosyltransferase family 2 member B4)
- UGT2B7 (UDP glucuronosyltransferase family 2 member B7)

Gene set: Palmitoyl glucuronide
Link: http://www.hmdb.ca/metabolites/HMDB10331
